# positive regulation of protein phosphorylation (GO:0001934)

Organism: Drosophila melanogaster
Source: FlyEnrichr library GO Biological Process GeneRIF
Set type: genes linked to the term through PubMed papers that mention both

Genes (18):
- fz (frizzled)
- Egfr (Epidermal growth factor receptor)
- Buffy (buffy)
- dsh (dishevelled)
- CycG (Cyclin G)
- CycT (Cyclin T)
- mTor (mechanistic Target of rapamycin)
- E(spl)m8-HLH (Enhancer of split m8, helix-loop-helix)
- smo (smoothened)
- ci (cubitus interruptus)
- l(2)gl (lethal (2) giant larvae)
- aPKC (atypical protein kinase C)
- gogo (golden goal)
- Doa (Darkener of apricot)
- N (Notch)
- 192347
- Abl (Abl tyrosine kinase)
- hh (hedgehog)
